Seckel syndrome
Homo sapiens, Enrichr library Jensen DISEASES

Set type: genes associated with a disease
Resource: http://diseases.jensenlab.org/

Genes (33):
- ATM (ATM serine/threonine kinase)
- ATR (ATR checkpoint kinase)
- ATRIP (ATR interacting protein)
- CDC6 (cell division cycle 6)
- CDT1 (chromatin licensing and DNA replication factor 1)
- CENPL (centromere protein L)
- CEP152 (centrosomal protein 152)
- CEP63 (centrosomal protein 63)
- CHEK1 (checkpoint kinase 1)
- CNTLN (centlein)
- CPAP (centrosome assembly and centriole elongation protein)
- CRIPT (CXXC repeat containing interactor of PDZ3 domain)
- DNA2 (DNA replication helicase/nuclease 2)
- EME1 (essential meiotic structure-specific endonuclease 1)
- H2AX (H2A.X variant histone)
- LIG4 (DNA ligase 4)
- MCPH1 (microcephalin 1)
- MDC1 (mediator of DNA damage checkpoint 1)
- NIN (ninein)
- ORC1 (origin recognition complex subunit 1)
- ORC4 (origin recognition complex subunit 4)
- ORC6 (origin recognition complex subunit 6)
- PCNT (pericentrin)
- PLK4 (polo like kinase 4)
- POLE2 (DNA polymerase epsilon 2, accessory subunit)
- RBBP8 (RB binding protein 8, endonuclease)
- RFC2 (replication factor C subunit 2)
- RNU4ATAC (RNA, U4atac small nuclear)
- RTTN (rotatin)
- TELO2 (telomere maintenance 2)
- TRAIP (TRAF interacting protein)
- TUBGCP6 (tubulin gamma complex component 6)
- WDR4 (WDR4 tRNA N7-guanosine methyltransferase non-catalytic subunit)
